# Hematopoietic Progenitor cell:Undefined

Organism: Homo sapiens
Source: Enrichr library CellMarker Augmented 2021
Set type: marker genes of a cell type
Resource: http://biocc.hrbmu.edu.cn/CellMarker/

Genes (101):
- ADAMTS9 (ADAM metallopeptidase with thrombospondin type 1 motif 9)
- ADGRF5 (adhesion G protein-coupled receptor F5)
- ADGRL2 (adhesion G protein-coupled receptor L2)
- ADGRL4 (adhesion G protein-coupled receptor L4)
- ALDOB (aldolase, fructose-bisphosphate B)
- ALPK3 (alpha kinase 3)
- ANGPTL2 (angiopoietin like 2)
- APLNR (apelin receptor)
- AQP1 (aquaporin 1 (Colton blood group))
- ARHGEF15 (Rho guanine nucleotide exchange factor 15)
- BCL6B (BCL6B transcription repressor)
- BGN (biglycan)
- C1QTNF5 (C1q and TNF related 5)
- C2CD4B (C2 calcium dependent domain containing 4B)
- C6 (complement C6)
- C7 (complement C7)
- CADPS2 (calcium dependent secretion activator 2)
- CASR (calcium sensing receptor)
- CCL14 (C-C motif chemokine ligand 14)
- CCL21 (C-C motif chemokine ligand 21)
- CDH11 (cadherin 11)
- CDH5 (cadherin 5)
- CGNL1 (cingulin like 1)
- CLEC14A (C-type lectin domain containing 14A)
- CNTN4 (contactin 4)
- COL14A1 (collagen type XIV alpha 1 chain)
- COL1A2 (collagen type I alpha 2 chain)
- COL3A1 (collagen type III alpha 1 chain)
- COL4A1 (collagen type IV alpha 1 chain)
- CPXM2 (carboxypeptidase X, M14 family member 2)
- CXCL12 (C-X-C motif chemokine ligand 12)
- CYYR1 (cysteine and tyrosine rich 1)
- DACT2 (dishevelled binding antagonist of beta catenin 2)
- ECSCR (endothelial cell surface expressed chemotaxis and apoptosis regulator)
- EDNRB (endothelin receptor type B)
- ENPEP (glutamyl aminopeptidase)
- F11 (coagulation factor XI)
- FCN3 (ficolin 3)
- FGD5 (FYVE, RhoGEF and PH domain containing 5)
- FHL5 (four and a half LIM domains 5)
- FLT1 (fms related receptor tyrosine kinase 1)
- FMOD (fibromodulin)
- FREM1 (FRAS1 related extracellular matrix 1)
- FRZB (frizzled related protein)
- GATM (glycine amidinotransferase)
- GC (GC vitamin D binding protein)
- GIPC2 (GIPC PDZ domain containing family member 2)
- GJA4 (gap junction protein alpha 4)
- GJA5 (gap junction protein alpha 5)
- GNA14 (G protein subunit alpha 14)
- GPX3 (glutathione peroxidase 3)
- HEPH (hephaestin)
- ITGA9 (integrin subunit alpha 9)
- KDR (kinase insert domain receptor)
- KL (klotho)
- LDB2 (LIM domain binding 2)
- LYVE1 (lymphatic vessel endothelial hyaluronan receptor 1)
- MXRA5 (matrix remodeling associated 5)
- MYO3A (myosin IIIA)
- NPR1 (natriuretic peptide receptor 1)
- PCDH17 (protocadherin 17)
- PDGFRA (platelet derived growth factor receptor alpha)
- PLVAP (plasmalemma vesicle associated protein)
- POSTN (periostin)
- PREX2 (phosphatidylinositol-3,4,5-trisphosphate dependent Rac exchange factor 2)
- PTPRD (protein tyrosine phosphatase receptor type D)
- RAI2 (retinoic acid induced 2)
- RAMP2 (receptor activity modifying protein 2)
- RAMP3 (receptor activity modifying protein 3)
- RARRES2 (retinoic acid receptor responder 2)
- RASL12 (RAS like family 12)
- RCAN2 (regulator of calcineurin 2)
- RGS5 (regulator of G protein signaling 5)
- RGS7BP (regulator of G protein signaling 7 binding protein)
- RNASE1 (ribonuclease A family member 1, pancreatic)
- RNF180 (ring finger protein 180)
- ROBO4 (roundabout guidance receptor 4)
- RUNX1T1 (RUNX1 partner transcriptional co-repressor 1)
- SCTR (secretin receptor)
- SEC16B (SEC16 homolog B, endoplasmic reticulum export factor)
- SELE (selectin E)
- SEMA6D (semaphorin 6D)
- SERPINA5 (serpin family A member 5)
- SERPING1 (serpin family G member 1)
- SHROOM4 (shroom family member 4)
- SLCO2A1 (solute carrier organic anion transporter family member 2A1)
- SMOC2 (SPARC related modular calcium binding 2)
- SORBS1 (sorbin and SH3 domain containing 1)
- SORBS2 (sorbin and SH3 domain containing 2)
- SOX17 (SRY-box transcription factor 17)
- SPARCL1 (SPARC like 1)
- SULF1 (sulfatase 1)
- TDRD10 (tudor domain containing 10)
- TEK (TEK receptor tyrosine kinase)
- TIE1 (tyrosine kinase with immunoglobulin like and EGF like domains 1)
- TM4SF18 (transmembrane 4 L six family member 18)
- TMEM37 (transmembrane protein 37)
- TSPAN12 (tetraspanin 12)
- VCAM1 (vascular cell adhesion molecule 1)
- VWF (von Willebrand factor)
- ZNF423 (zinc finger protein 423)
